Extrinsic apoptosis suppressors, FerrDb: gene and evidence
Organism: Homo sapiens

TMBIM1: GOBP: negative regulation of extrinsic apoptotic signaling pathway [TMBIM1 inhibits Extrinsic-apoptosis; go]
CTNNA1: GOBP: negative regulation of extrinsic apoptotic signaling pathway [CTNNA1 inhibits Extrinsic-apoptosis; go]
